NONHSAG050982
Homo sapiens, miEAA, NPInter mature

microRNAs (4):
hsa-miR-374b-3p, hsa-miR-381-3p, hsa-miR-300, hsa-miR-374a-3p
